# nuclear import signal receptor activity

Organism: Drosophila melanogaster
Source: Gene Ontology annotations
Aspect: molecular function
Evidence codes: IBA biological aspect of ancestor; IDA direct assay; IEA electronic annotation; ISS sequence or structural similarity; NAS non-traceable author statement

Combining with a nuclear import signal (NIS) on a cargo to be transported, to mediate transport of the cargo through the nuclear pore, from the cytoplasm to the nuclear lumen. The cargo can be either a RNA or a protein.

Genes annotated directly (6):
- alphaKap4 (alpha Karyopherin-4): enables, IEA; IBA
- Ipo9 (Importin 9): enables, IBA; ISS PMID:33632744
- Kap-alpha1 (karyopherin alpha1): enables, IDA PMID:26887950; IEA; IBA
- Kap-alpha3 (karyopherin alpha3): enables, IEA; IBA
- Pen (Pendulin): enables, IEA; IBA
- Tnpo (Transportin): enables, IDA (has input ci; part of positive regulation of smoothened signaling pathway) PMID:24413177; IBA

Genes annotated directly: enables, IBA (13):
Tnpo-SR Apl Fs(2)Ket CG8219 cdm Ntf-2 Karybeta3 Arts CG13926 Ntf-2r CG10950 Impbeta11 msk

Complexes and other annotated entities (1):
- cdm-mago-Y14 complex: enables, NAS PMID:20122403

Identifier: GO:0061608
Parent terms: is a nucleocytoplasmic carrier activity
